Pathway: esomeprazole pharmacokinetics pathway
Species: Homo sapiens
Database: Rat Genome Database Pathway Ontology annotations
Description: The pathway of processing - absorption, distribution, metabolism or elimination - of esomeprazole, a compound in the class of proton pump inhibitors used in the treatment of acid-related disorders. Genetic variations can result in changes in the availability of the drug.
Identifier: PW:0002183
Parent terms: is a esomeprazole drug pathway
Evidence codes: EXP inferred from experiment

Genes annotated directly (2):
- ATP4A (ATPase H+/K+ transporting subunit alpha): EXP from SMPDB
- ATP4B (ATPase H+/K+ transporting subunit beta): EXP from SMPDB
